GO term: steroid catabolic process
Species: Homo sapiens
Database: Gene Ontology annotations
Description: The chemical reactions and pathways resulting in the breakdown of steroids, compounds with a 1,2,cyclopentanoperhydrophenanthrene nucleus.
Identifier: GO:0006706
Synonyms: steroid breakdown; steroid catabolism; steroid degradation
Parent terms: is a steroid metabolic process; is a lipid catabolic process
Child terms with annotated genes: androgen catabolic process (5); estrogen catabolic process (1); glucocorticoid catabolic process (2); sterol catabolic process (7); vitamin D catabolic process (4); brexanolone catabolic process (1)
Aspect: biological process
Evidence codes: IBA biological aspect of ancestor; IEA electronic annotation; IMP mutant phenotype; TAS traceable author statement

Genes annotated directly (7):
- CYP1A1 (cytochrome P450 family 1 subfamily A member 1): involved in, IBA
- CYP1A2 (cytochrome P450 family 1 subfamily A member 2): involved in, IMP PMID:18356043; IBA
- CYP1B1 (cytochrome P450 family 1 subfamily B member 1): involved in, IBA
- CYP3A4 (cytochrome P450 family 3 subfamily A member 4): involved in, IMP PMID:18356043
- HSD11B1 (hydroxysteroid 11-beta dehydrogenase 1): involved in, IBA
- SRD5A2 (steroid 5 alpha-reductase 2): involved in, IEA
- STS (steroid sulfatase): involved in, TAS PMID:6957717

Further genes annotated to more specific terms (17):
- AKR1D1 (aldo-keto reductase family 1 member D1)
- CYP19A1 (cytochrome P450 family 19 subfamily A member 1)
- CYP24A1 (cytochrome P450 family 24 subfamily A member 1)
- CYP27A1 (cytochrome P450 family 27 subfamily A member 1)
- CYP27B1 (cytochrome P450 family 27 subfamily B member 1)
- CYP39A1 (cytochrome P450 family 39 subfamily A member 1)
- CYP46A1 (cytochrome P450 family 46 subfamily A member 1)
- CYP7A1 (cytochrome P450 family 7 subfamily A member 1)
- FGF23 (fibroblast growth factor 23)
- HSD17B11 (hydroxysteroid 17-beta dehydrogenase 11)
- HSD17B6 (hydroxysteroid 17-beta dehydrogenase 6)
- SCARF1 (scavenger receptor class F member 1)
- SNX17 (sorting nexin 17)
- SPP1 (secreted phosphoprotein 1)
- SRD5A1 (steroid 5 alpha-reductase 1)
- SULT1E1 (sulfotransferase family 1E member 1)
- YWHAH (tyrosine 3-monooxygenase/tryptophan 5-monooxygenase activation protein eta)
